Organism: Homo sapiens
Source: Harmonizome dataset PFOCR Pathway Figure Associations 2024
Set type: pathway
Association: protein-pathway associations extracted from figures in published literature
Measurement: association by literature curation

Genes (21):
- AGT (angiotensinogen)
- ATP1B1 (ATPase Na+/K+ transporting subunit beta 1)
- ATP6V1E1 (ATPase H+ transporting V1 subunit E1)
- CKAP4 (cytoskeleton associated protein 4)
- DYNC1H1 (dynein cytoplasmic 1 heavy chain 1)
- EEF1A1 (eukaryotic translation elongation factor 1 alpha 1)
- EEF1G (eukaryotic translation elongation factor 1 gamma)
- MAP2 (microtubule associated protein 2)
- MYH9 (myosin heavy chain 9)
- MYO1C (myosin IC)
- NDUFS1 (NADH:ubiquinone oxidoreductase core subunit S1)
- POSTN (periostin)
- RPL11 (ribosomal protein L11)
- RPL4 (ribosomal protein L4)
- RPS16 (ribosomal protein S16)
- RPS17 (ribosomal protein S17)
- RPS4X (ribosomal protein S4 X-linked)
- SDHA (succinate dehydrogenase complex flavoprotein subunit A)
- SLC5A3 (solute carrier family 5 member 3)
- SPTBN1 (spectrin beta, non-erythrocytic 1)
- VCP (valosin containing protein)

Gene set: PMC3040416__F3
Proteins oxidized by extracellular EhCySS control cell signaling and morphology (Pathway Figure Optical Character Recognition, )
Study: PMC3040416
Link: https://pfocr.wikipathways.org/figures/PMC3040416__F3.html
